Phenotype: abnormal reticulophagy
Species: Schizosaccharomyces pombe
Database: PomBase single-locus phenotype annotations
Description: A cellular process phenotype in which autophagic degradation of the endoplasmic reticulum is abnormal.
Identifier: FYPO:0008083
Parent terms: is a abnormal autophagy
Child terms with annotated genes: abnormal reticulophagy during vegetative growth (6); normal reticulophagy during nitrogen starvation (11); abolished reticulophagy during nitrogen starvation (2)

Genes whose perturbation gives this phenotype (1):
- hva22 (ER membrane organization protein, HVA22/TB2/DP1 family protein): hva22delta (deletion, microscopy) PMID:37939137

Further genes annotated to more specific terms (15):
atg11, atg43, atg44, atg8, epr1, ire1, lem2, lnp1, rtn1, scs2, sey1, SPOM_SPCC70.04C, tom70, tts1, yop1
